Organism: Homo sapiens
Source: Harmonizome dataset GO Biological Process Annotations 2025
Set type: biological process
Association: gene-biological process associations from curated gene annotations
Measurement: association by literature curation

Genes (14):
- SARDH (sarcosine dehydrogenase)
- DDO (D-aspartate oxidase)
- OTC (ornithine transcarbamylase)
- ALDH4A1 (aldehyde dehydrogenase 4 family member A1)
- LOC102724560 (cystathionine beta-synthase like)
- MTRR (5-methyltetrahydrofolate-homocysteine methyltransferase reductase)
- AGXT2 (alanine--glyoxylate aminotransferase 2)
- BLMH (bleomycin hydrolase)
- ALDH5A1 (aldehyde dehydrogenase 5 family member A1)
- ABAT (4-aminobutyrate aminotransferase)
- HOGA1 (4-hydroxy-2-oxoglutarate aldolase 1)
- PRODH (proline dehydrogenase 1)
- DAO (D-amino acid oxidase)
- GOT2 (glutamic-oxaloacetic transaminase 2)

Gene list: non-proteinogenic amino acid catabolic process
Link: http://amigo.geneontology.org/amigo/term/GO:0170044
